Organism: Canis lupus familiaris
Source: Gene Ontology annotations
Aspect: biological process
Evidence codes: IBA biological aspect of ancestor; IEA electronic annotation; ISS sequence or structural similarity

Genes annotated directly (3):
- SHISA9 (shisa family member 9): involved in, IBA; IEA
- CLN3 (CLN3 lysosomal/endosomal transmembrane protein, battenin): involved in, IEA; ISS
- SHISA8 (shisa family member 8): involved in, IBA; IEA

Genes annotated directly: involved in, IEA (6):
GRIK2, RAB3A, SHISA6, SHISA7, SYAP1, SYNGR1

GO term: regulation of short-term neuronal synaptic plasticity
A process that modulates short-term neuronal synaptic plasticity, the ability of neuronal synapses to change in the short-term as circumstances require. Short-term neuronal synaptic plasticity generally involves increasing or decreasing synaptic sensitivity.
Identifier: GO:0048172
Parent terms: is a regulation of neuronal synaptic plasticity
